Organism: Rattus norvegicus
Source: Alliance of Genome Resources disease annotations
Evidence codes: IEA electronic annotation

Associated genes (1):
- Fam50a (family with sequence similarity 50, member A): implicated via orthology, IEA based on FAM50A (Hsa)

Disease: Armfield syndrome
A syndromic X-linked intellectual disability characterized by intellectual disability, short stature, seizures, and small hands and feet and in some cases cleft palate or cataracts/glaucoma that has material basis in variation in the chromosomal region Xq28.
Identifier: DOID:0050764
Synonyms: Armfield X-Linked Mental Retardation Syndrome; FAM50A-RELATED CONDITION; Mental Retardation, X-Linked, Armfield Type; MRXSA; X-linked intellectual disability, Armfield type; X-linked mental retardation syndrome, Armfield type
Parent terms: is a syndromic X-linked intellectual disability; is a syndrome
